Relations of Homo sapiens RHOC in MSigDB transcription factor motif sets, through Pathway Commons

RHOC has its expression controlled by BACH2; JUN; MAZ; MYB.